Disease: Hereditary hyperekplexia
Species: Homo sapiens
Database: Orphanet rare diseases and associated genes
Description: Hereditary hyperekplexia is a hereditary neurological disorder characterized by excessive startle responses.
Identifier: ORPHA:3197
Parent terms: is a Metabolic disease involving other neurotransmitter deficiency; is a Neurometabolic disease; is a Neurological channelopathy of the central nervous system due to a genetic glycine receptor defect; is a Rare genetic movement disorder; is a Rare syndromic intellectual disability without multiple congenital anomalies/dysmorphic syndrome; is a Hyperekplexia

Associated genes (5):
- ATAD1 (ATPase family AAA domain containing 1): disease-causing germline mutation(s), PMID:29390050
- GLRA1 (glycine receptor alpha 1): disease-causing germline mutation(s), PMID:20301437
- GLRB (glycine receptor beta): disease-causing germline mutation(s), PMID:20301437
- GPHN (gephyrin): disease-causing germline mutation(s), PMID:20301437
- SLC6A5 (solute carrier family 6 member 5): disease-causing germline mutation(s), PMID:20301437
